positive regulation of uterine smooth muscle contraction
Sus scrofa, Gene Ontology annotations

Any process that increases the frequency, rate or extent of uterine smooth muscle contraction.

Identifier: GO:0070474
Synonyms: positive regulation of myometrial contraction; positive regulation of myometrial smooth muscle contraction; positive regulation of myometrium contraction; up regulation of uterine smooth muscle contraction; up-regulation of uterine smooth muscle contraction; upregulation of uterine smooth muscle contraction
Parent terms: is a positive regulation of smooth muscle contraction; is a regulation of uterine smooth muscle contraction
Regulates: positively regulates uterine smooth muscle contraction
Aspect: biological process
Evidence codes: IBA biological aspect of ancestor; IEA electronic annotation; ISS sequence or structural similarity

Genes annotated directly (3):
- GPER1 (G protein-coupled estrogen receptor 1): involved in, IEA
- OXT (oxytocin/neurophysin I prepropeptide): involved in, IBA
- OXTR (oxytocin receptor): involved in, IEA; ISS
